pedunculus of adult mushroom body
Drosophila melanogaster, Alliance of Genome Resources curated wild-type expression

The mass of Kenyon cell fibers connecting the calyx and lobes of the adult mushroom body.

Identifier: FBbt:00007453
Synonyms: adult mushroom body pedunculus; adult pedunculus; PED
Parent terms: is a mushroom body pedunculus; part of adult mushroom body
Child terms with annotated genes: pedunculus neck of adult mushroom body (1)

Genes expressed here (24):
- Optix (optix): (adult stage, in situ reporter) PMID:18395827
- ATPsynbeta (ATP synthase, beta subunit): (adult stage, in situ reporter)
- amn (amnesiac): (adult stage, in situ reporter) PMID:18395827
- IP3K2 (Inositol 1,4,5-triphosphate kinase 2): (adult stage, in situ reporter) PMID:18395827
- drk (downstream of receptor kinase): (adult stage, immunohistochemistry) PMID:19244537
- dlg1 (discs large 1): (adult stage, in situ reporter)
- Fer1HCH (Ferritin 1 heavy chain homologue): (adult stage, in situ reporter)
- ple (pale): (adult stage, in situ reporter) PMID:19597562; (adult stage, in situ reporter) PMID:18205208; 2 more
- 14-3-3epsilon (14-3-3epsilon): (adult stage, in situ reporter)
- Rdl (Resistant to dieldrin): (adult stage, immunohistochemistry) PMID:18093529
- sNPF (short neuropeptide F precursor): (adult stage, immunohistochemistry) PMID:18205208
- Nmdar1 (NMDA receptor 1): (adult stage A1, immunohistochemistry) PMID:20370889; (day 10 of adulthood, immunohistochemistry) PMID:20370889
- gish (gilgamesh): (adult stage, immunohistochemistry) PMID:20826312
- CG4829 (uncharacterized protein): (adult stage, in situ reporter)
- Dop1R1 (Dopamine 1-like receptor 1): (adult stage, immunohistochemistry) PMID:20376353; (adult stage, in situ reporter) PMID:20376353
- Flo1 (Flotillin 1): (adult stage, immunohistochemistry) PMID:16154361
- Delta (delta): (adult stage, in situ reporter) PMID:18395827
- CG14207 (uncharacterized protein): (adult stage, in situ reporter)
- ptc (patched): (adult stage, in situ reporter) PMID:18395827
- PAPLA1 (Phosphatidic Acid Phospholipase A1): (adult stage, in situ reporter)
- slo (slowpoke): (adult stage, immunohistochemistry) PMID:22532808
- Inx6 (Innexin 6): (adult stage, immunohistochemistry) PMID:21530256
- Unc-115a (Uncoordinated 115a): (adult stage, in situ reporter)
- Inx7 (Innexin 7): (adult stage, immunohistochemistry) PMID:21530256

Further genes annotated to more specific terms (1):
Ca-alpha1T
